Organism: Homo sapiens
Source: Enrichr library PheWeb 2019
Set type: genes mapped to variants associated with a trait
Resource: http://pheweb.sph.umich.edu/

Genes (10):
- ANXA2 (annexin A2)
- CDH19 (cadherin 19)
- CFAP52 (cilia and flagella associated protein 52)
- DDX31 (DEAD-box helicase 31)
- DLG2 (discs large MAGUK scaffold protein 2)
- FA2H (fatty acid 2-hydroxylase)
- FBXO8 (F-box protein 8)
- FRZB (frizzled related protein)
- RBMS2 (RNA binding motif single stranded interacting protein 2)
- TENM1 (teneurin transmembrane protein 1)

Gene set: Congenital anomalies of the eye
